Cell type: Monocytoid B Cell, lymph node
Species: Homo sapiens
Database: Human Reference Atlas ASCT+B tables
Located in: Paracortical Cord
Organ: lymph node
References: Stein K, Hummel M, Korbjuhn P, Foss HD, Anagnostopoulos I, Marafioti T, Stein H. Monocytoid B cells are distinct from splenic marginal zone cells and commonly derive from unmutated naive B cells and less frequently from postgerminal center B cells by polyclonal transformation. Blood. 1999 Oct 15;948:2800-8. PMID: 10515883.; PMID:10515883; Lee DSW, Rojas OL, Gommerman JL. B cell depletion therapies in autoimmune disease: advances and mechanistic insights. Nat Rev Drug Discov. 2020 Dec 15:1‚Äì21. https://doi.org/10.1038/s41573-020-00092-2. Epub ahead of print. PMID: 33324003; PMCID: PMC7737718.; https://doi.org/10.1038/s41573-020-00092-2

Gene markers (3):
AICDA CD19 IGHM

Protein markers (4):
- AICDA (activation induced cytidine deaminase)
- CD27-
- IgM+
- CD19+
